GO term: L-leucine transmembrane transporter activity
Species: Candida albicans SC5314
Database: Gene Ontology annotations
Description: Enables the transfer of L-leucine from one side of a membrane to the other. L-leucine is 2-amino-4-methylpentanoic acid.
Identifier: GO:0015190
Parent terms: is a neutral L-amino acid transmembrane transporter activity; is a L-amino acid transmembrane transporter activity; is a branched-chain amino acid transmembrane transporter activity
Aspect: molecular function
Evidence codes: IEA electronic annotation

Genes annotated directly (1):
- AGP3 (Agp3p): enables, IEA
